# disease by infectious agent

Organism: Homo sapiens
Source: Rat Genome Database disease ontology annotations
Further genes annotated only to more specific terms: 2248
Evidence codes: EXP inferred from experiment; IAGP association of genotype and phenotype

A disease that is the consequence of the presence of pathogenic microbial agents, including pathogenic viruses, pathogenic bacteria, fungi, protozoa, multicellular parasites, and aberrant proteins known as prions.

Genes annotated directly (260):
- AARS1: IAGP from ClinVar PMID:25741868
- ABCA4: IAGP from ClinVar PMID:10413692
- ABCB4: IAGP from ClinVar PMID:17726488
- ACADS: IAGP from ClinVar PMID:14506246; IAGP from ClinVar PMID:19800078
- ACP5: IAGP from ClinVar PMID:28492532
- ADAMTS2: IAGP from ClinVar PMID:28492532
- AFG2A: IAGP from ClinVar PMID:25741868
- AIP: IAGP from ClinVar PMID:28492532
- AIRE: IAGP from ClinVar PMID:18682433
- ALDH18A1: IAGP from ClinVar PMID:28492532
- ANKRD11: IAGP from ClinVar PMID:21782149
- ANKZF1 (ankyrin repeat and zinc finger peptidyl tRNA hydrolase 1): IAGP from ClinVar PMID:28492532
- AP3B1: IAGP from ClinVar PMID:25741868
- ARID1A: IAGP from ClinVar PMID:25741868
- ARSB: IAGP from ClinVar PMID:17458871
- ARX (aristaless related homeobox): IAGP from ClinVar PMID:25741868
- ATM: IAGP from ClinVar PMID:17344846; IAGP from ClinVar PMID:25741868
- ATP2A1: IAGP from ClinVar PMID:28492532
- ATP7B: IAGP from ClinVar PMID:18373411
- B4GALT7: IAGP from ClinVar PMID:28492532
- BAP1: IAGP from ClinVar PMID:25741868
- BCHE: IAGP from ClinVar PMID:10446378
- BICD2: IAGP from ClinVar PMID:28492532
- BLM: IAGP from ClinVar PMID:17576681; IAGP from ClinVar PMID:25741868
- BMPR1B: IAGP from ClinVar PMID:25741868
- BRAF: IAGP from ClinVar PMID:16474404
- BRCA2: IAGP from ClinVar PMID:25741868
- BRIP1: IAGP from ClinVar PMID:25186627
- CAMK2A: IAGP from ClinVar PMID:25741868
- CARD11: IAGP from ClinVar; IAGP from ClinVar PMID:17576681; IAGP from ClinVar PMID:28492532
- CARMIL2: IAGP from ClinVar PMID:24033266; IAGP from ClinVar PMID:25741868
- CBL: IAGP from ClinVar PMID:17446348
- CD8A: IAGP from ClinVar PMID:28492532
- CDK13: IAGP from ClinVar PMID:25741868
- CFTR: IAGP from ClinVar PMID:11186891
- CHD5: IAGP from ClinVar PMID:25741868
- CHD7: IAGP from ClinVar PMID:16400610
- CHEK2: IAGP from ClinVar PMID:10617473
- CHIT1: IAGP from ClinVar PMID:25741868
- CLPB: IAGP from ClinVar PMID:25597511
- CLTC: IAGP from ClinVar PMID:25741868
- COG1: IAGP from ClinVar PMID:28492532
- COL11A1: IAGP from ClinVar PMID:28492532
- COL12A1: IAGP from ClinVar PMID:16199547; IAGP from ClinVar PMID:25741868; IAGP from ClinVar PMID:28492532
- COL1A2: IAGP from ClinVar PMID:12362985; IAGP from ClinVar PMID:21520333
- COL3A1: IAGP from ClinVar PMID:25741868
- COL4A1: IAGP from ClinVar PMID:17078022
- COL5A1: IAGP from ClinVar PMID:19344236; IAGP from ClinVar PMID:28492532
- COL6A1: IAGP from ClinVar PMID:20302629
- COL6A2: IAGP from ClinVar PMID:17886299
- COL9A1: IAGP from ClinVar PMID:28492532
- COLQ: IAGP from ClinVar PMID:10441569
- COQ8A: IAGP from ClinVar PMID:22036850
- CORO1A: IAGP from ClinVar PMID:28492532
- CR2: IAGP from ClinVar PMID:28492532
- CRP: EXP from CTD PMID:3285537
- CTNNA1: IAGP from ClinVar PMID:28492532
- CYP17A1: IAGP from ClinVar PMID:10720067
- DARS2: IAGP from ClinVar PMID:17384640; IAGP from ClinVar PMID:25741868
- DEAF1: IAGP from ClinVar PMID:28492532
- DEF6: IAGP from ClinVar PMID:28492532
- DENND2B: IAGP from ClinVar PMID:25741868
- DMD (dystrophin): IAGP from ClinVar PMID:28492532
- DNAJB6: IAGP from ClinVar PMID:25741868
- DOCK8: IAGP from ClinVar PMID:25741868; IAGP from ClinVar PMID:28492532
- DRP2 (dystrophin related protein 2): IAGP from ClinVar PMID:25741868
- DSP: IAGP from ClinVar PMID:25741868
- DST: IAGP from ClinVar PMID:25741868
- DUOX2: IAGP from ClinVar PMID:25741868
- DYRK1A: IAGP from ClinVar PMID:25944381
- EARS2 (glutamyl-tRNA synthetase 2, mitochondrial): IAGP from ClinVar PMID:22492562
- EBF3: IAGP from ClinVar PMID:25741868
- EFHC1: IAGP from ClinVar PMID:28492532
- ELN: IAGP from ClinVar PMID:10942104
- EPS8: IAGP from ClinVar PMID:25741868
- ERBIN: IAGP from ClinVar PMID:28492532
- ERCC5: treatment, IAGP PMID:23118991
- ETFDH: IAGP from ClinVar PMID:16510302
- F11: IAGP from ClinVar PMID:15026311
- FAS: IAGP from ClinVar PMID:18948840
- FASLG (Fas ligand): IAGP from ClinVar PMID:28492532
- FBN2: IAGP from ClinVar PMID:28492532
- FBXW11: IAGP from ClinVar PMID:25741868
- FER: IAGP from ClinVar PMID:25741868
- FGFR3 (fibroblast growth factor receptor 3): IAGP from ClinVar PMID:10607835
- FIG4: IAGP from ClinVar PMID:28492532
- FPR1: IAGP from ClinVar PMID:28492532
- GAA: IAGP from ClinVar PMID:11071489; IAGP from ClinVar PMID:22081099
- GABRA1: IAGP from ClinVar PMID:28492532
- GATA2: IAGP from ClinVar PMID:21892162; IAGP from ClinVar PMID:25741868
- GBE1: IAGP from ClinVar PMID:25741868
- GFER: IAGP from ClinVar PMID:25741868
- GINS1: IAGP from ClinVar PMID:28492532
- GJB2: IAGP from ClinVar PMID:10376574
- GNAI2: IAGP from ClinVar PMID:35101336
- GNAS: IAGP from ClinVar PMID:11784876; IAGP from ClinVar PMID:25741868
- GPHN (gephyrin): IAGP from ClinVar PMID:28492532
- GPSM2: IAGP from ClinVar PMID:22578326
- GUCY2D: IAGP from ClinVar PMID:10951519
- H1-4 (H1.4 linker histone, cluster member): IAGP from ClinVar PMID:23945933
- HAX1: IAGP from ClinVar PMID:17187068
- HCFC1 (host cell factor C1): IAGP from ClinVar PMID:17576681
- HERC2: IAGP from ClinVar PMID:25741868
- HEXA: IAGP from ClinVar PMID:12108829
- HMGCS2: IAGP from ClinVar PMID:25741868
- HNRNPK: IAGP from ClinVar PMID:25741868
- IFT74: IAGP from ClinVar PMID:25741868
- IKZF1 (IKAROS family zinc finger 1): IAGP from ClinVar PMID:25741868
- IL12RB1: IAGP from ClinVar PMID:28492532
- IL23R: IAGP from ClinVar PMID:28492532
- IL2RG: IAGP from ClinVar PMID:10794430
- IRAK1: IAGP from ClinVar PMID:25741868
- IRF2BP2: IAGP from ClinVar PMID:28492532
- ITGAM: IAGP from ClinVar PMID:16199547
- ITGB2: IAGP from ClinVar PMID:28492532
- IVD: IAGP from ClinVar PMID:25741868
- JAK3: IAGP from ClinVar PMID:25741868
- KANSL1: IAGP from ClinVar PMID:28492532
- KBTBD13: IAGP from ClinVar PMID:28492532
- KCNJ11: IAGP from ClinVar PMID:15580558
- KCNQ3: IAGP from ClinVar PMID:28492532
- KCNT1 (potassium sodium-activated channel subfamily T member 1): IAGP from ClinVar PMID:25741868
- KIF1A (kinesin family member 1A): IAGP from ClinVar PMID:28492532
- KIT: IAGP from ClinVar PMID:25741868
- KMT2A (lysine methyltransferase 2A): IAGP from ClinVar PMID:22795537
- KRAS: IAGP from ClinVar PMID:20147967
- LAMA2: IAGP from ClinVar PMID:25741868
- LDLR: IAGP from ClinVar PMID:16250003; IAGP from ClinVar PMID:20145306
- LIAS: IAGP from ClinVar PMID:17576681; IAGP from ClinVar PMID:25741868
- LONP1 (lon peptidase 1, mitochondrial): IAGP from ClinVar PMID:28492532
- LRBA (LPS responsive beige-like anchor protein): IAGP from ClinVar PMID:22608502; IAGP from ClinVar PMID:25741868; IAGP from ClinVar PMID:28492532
- LRRC56: IAGP from ClinVar PMID:28492532
- LRSAM1: IAGP from ClinVar PMID:25741868
- LTBP2: IAGP from ClinVar PMID:28492532
- LYN: IAGP from ClinVar PMID:28492532
- LYST (lysosomal trafficking regulator): IAGP from ClinVar PMID:28492532
- LZTS1: IAGP from ClinVar PMID:28492532
- MAP2K2: IAGP from ClinVar PMID:22753777
- MAT1A: IAGP from ClinVar PMID:28492532
- MBL2: EXP from CTD PMID:7707811; IAGP PMID:22444663
- MC4R: IAGP from ClinVar PMID:10199800
- MCCC1: IAGP from ClinVar PMID:25356967
- MEFV: IAGP from ClinVar PMID:10090880; IAGP from ClinVar PMID:16378925
- MICU1: IAGP from ClinVar PMID:25741868
- MLH1: IAGP from ClinVar PMID:25741868
- MLYCD: IAGP from ClinVar PMID:28492532
- MOGS: IAGP from ClinVar PMID:25741868
- MPI: IAGP from ClinVar PMID:25741868
- MPO: IAGP from ClinVar PMID:15108282
- MPZ (myelin protein zero): IAGP from ClinVar PMID:12805115
- MRPL44: IAGP from ClinVar PMID:28492532
- MRTFA: IAGP from ClinVar PMID:28492532
- MT-ATP6: IAGP from ClinVar; IAGP from ClinVar PMID:25741868
- MT-CO1: IAGP from ClinVar PMID:15647368
- MT-RNR1: IAGP from ClinVar PMID:24033266; IAGP from ClinVar PMID:25741868
- MT-TE: IAGP from ClinVar PMID:28027978
- MT-TL1 (mitochondrially encoded tRNA leucine 1 (UUA/G)): IAGP from ClinVar PMID:12729737
- MVK: IAGP from ClinVar PMID:20194276
- MYH3: IAGP from ClinVar PMID:25741868
- MYLK: IAGP from ClinVar PMID:25741868
- NBN (nibrin): IAGP from ClinVar PMID:25741868
- NEFH: IAGP from ClinVar PMID:17576681
- NEXMIF: IAGP from ClinVar PMID:28492532
- NLRP12: IAGP from ClinVar PMID:25741868; IAGP from ClinVar PMID:28492532
- NLRP3: IAGP from ClinVar PMID:11687797
- NOD2: IAGP from ClinVar PMID:11385576
- NOTCH1: IAGP from ClinVar PMID:28492532
- NPR2: IAGP from ClinVar PMID:28492532
- NTHL1: IAGP from ClinVar PMID:25741868
- NTRK1: IAGP from ClinVar PMID:25741868
- OPA1: IAGP from ClinVar PMID:11440988
- OPA3: IAGP from ClinVar PMID:25741868
- OTOGL: IAGP from ClinVar PMID:23122586
- PACS1: IAGP from ClinVar PMID:28492532
- PAH: IAGP from ClinVar PMID:10394930
- PEPD: EXP from CTD PMID:16470701; IAGP from ClinVar PMID:12384772
- PHIP: IAGP from ClinVar; IAGP from ClinVar PMID:16199547
- PIEZO2 (piezo type mechanosensitive ion channel component 2): IAGP from ClinVar PMID:24726473
- PIK3CD: IAGP from ClinVar PMID:25741868
- PIK3R2: IAGP from ClinVar PMID:28492532
- PKD1: IAGP from ClinVar PMID:18791038
- PLCG2: IAGP from ClinVar PMID:25741868
- PLEC: IAGP from ClinVar PMID:25741868
- PLEKHG2: IAGP from ClinVar PMID:25741868
- PLEKHG5 (pleckstrin homology and RhoGEF domain containing G5): IAGP from ClinVar PMID:28492532
- PMM2: IAGP from ClinVar PMID:10386614
- PMS2: IAGP from ClinVar PMID:28492532
- PNKP: IAGP from ClinVar PMID:17576681
- PNPO: IAGP from ClinVar PMID:17216302
- PNPT1: IAGP from ClinVar PMID:25741868
- POLE (DNA polymerase epsilon, catalytic subunit): IAGP from ClinVar PMID:24033266; IAGP from ClinVar PMID:25741868; IAGP from ClinVar PMID:26467025; 1 more
- POLG: IAGP from ClinVar PMID:25741868
- POMC: EXP from CTD PMID:6088243
- POMT2: IAGP from ClinVar; IAGP from ClinVar PMID:28492532
- PRDM16 (PR/SET domain 16): IAGP from ClinVar PMID:24033266
- PSMG2: IAGP from ClinVar PMID:28492532
- PTCH1: IAGP from ClinVar PMID:25741868
- PYROXD1: IAGP from ClinVar PMID:28492532
- QRICH1: IAGP from ClinVar; IAGP from ClinVar PMID:25741868
- RABGAP1: IAGP from ClinVar PMID:25741868
- RBBP5: IAGP from ClinVar PMID:25741868
- RBCK1: IAGP from ClinVar PMID:25741868
- RFXANK: IAGP from ClinVar PMID:28492532
- ROR2: IAGP from ClinVar PMID:28492532
- RSPH4A: IAGP from ClinVar PMID:16199547
- RUNX1 (RUNX family transcription factor 1): IAGP from ClinVar PMID:23753029
- RUNX2: IAGP from ClinVar PMID:25741868
- RYR1: IAGP from ClinVar PMID:25741868
- SAMD9: EXP from CTD PMID:27182967; IAGP from ClinVar; IAGP from ClinVar PMID:28492532
- SAMD9L: IAGP from ClinVar PMID:28492532
- SCN10A: IAGP from ClinVar PMID:28492532
- SCN11A: IAGP from ClinVar PMID:25741868; IAGP from ClinVar PMID:28492532
- SCN1A: IAGP from ClinVar PMID:16713920
- SCN4A: IAGP from ClinVar PMID:1310898
- SCNN1B: IAGP from ClinVar PMID:25741868
- SERPIND1 (serpin family D member 1): IAGP PMID:12361205
- SETD5: IAGP from ClinVar PMID:25741868
- SGSH: IAGP from ClinVar PMID:28492532
- SIAE: IAGP from ClinVar PMID:17576681
- SLC2A10: IAGP from ClinVar PMID:17935213
- SLC39A13: IAGP from ClinVar PMID:28492532
- SLX4: IAGP from ClinVar PMID:21240277
- SMAD4: IAGP from ClinVar PMID:25741868
- SMARCAL1: IAGP from ClinVar PMID:25741868
- SMARCE1: IAGP from ClinVar PMID:28492532
- SOS2: IAGP from ClinVar PMID:28492532
- SPATA7: IAGP from ClinVar PMID:25741868
- SPG11: IAGP from ClinVar PMID:18079167
- SRC: IAGP from ClinVar PMID:25741868
- STAT1: IAGP from ClinVar PMID:21714643; IAGP from ClinVar PMID:25741868; IAGP from ClinVar PMID:28492532
- STAT4: IAGP from ClinVar PMID:25741868
- STK11: IAGP from ClinVar PMID:25741868
- STRA6: IAGP from ClinVar PMID:19839040
- SUCLA2: IAGP from ClinVar PMID:25741868
- TBX1: IAGP from ClinVar PMID:28492532
- TCAP: IAGP from ClinVar PMID:23861362
- TERT: IAGP from ClinVar PMID:25741868
- TGFBR1: IAGP from ClinVar PMID:25741868
- TGFBR2: IAGP from ClinVar PMID:21270064
- TLK2: IAGP from ClinVar PMID:28492532
- TNF: EXP from CTD PMID:16513158
- TNFRSF13B (TNF receptor superfamily member 13B): IAGP from ClinVar PMID:16007086; IAGP from ClinVar PMID:17697196; IAGP from ClinVar PMID:25741868
- TNFRSF1A (TNF receptor superfamily member 1A): IAGP from ClinVar PMID:25741868
- TNFRSF4: IAGP from ClinVar PMID:28492532
- TNXB (tenascin XB): IAGP from ClinVar PMID:25741868
- TONSL: IAGP from ClinVar PMID:25741868
- TPM1 (tropomyosin 1): IAGP from ClinVar PMID:24503780
- TRAF3: IAGP from ClinVar PMID:28492532
- TRMT1: IAGP from ClinVar PMID:25741868
- TSC2: IAGP from ClinVar PMID:25741868
- TUBB4B: IAGP from ClinVar PMID:25741868
- UNG: IAGP from ClinVar PMID:17029639
- USP9X: IAGP from ClinVar PMID:28492532
- WAC: IAGP from ClinVar; IAGP from ClinVar PMID:25741868
- WAS: IAGP from ClinVar PMID:25741868
- WHRN: IAGP from ClinVar PMID:21569298
- YARS1: IAGP from ClinVar PMID:27633801
- ZAP70 (zeta chain of T cell receptor associated protein kinase 70): IAGP from ClinVar PMID:25741868
- ZBTB47 (zinc finger and BTB domain containing 47): IAGP from ClinVar PMID:25741868
- ZMYND11: IAGP from ClinVar PMID:25217958

Genes annotated directly: IAGP from ClinVar (41):
ARID2, SON, HTR2C, MYH9, AMN, SCN8A, OXA1L, UBE2A, ZNF711, EEF2, MYO9A, CACHD1, MASP2, HNRNPU, HIVEP2, NPRL3, MYH15, IKZF5, MT-ND4, AGO2, LRP5, SCAF1, TAF1, VPS13B, WDR81,
ASH1L, HSPB1, NDUFA12, DDX3X, CAMTA1, IRF2BPL, CHMP2B, ATP13A2, SASH3, ASXL3, ZBTB7A, SMARCB1, CIC, KIAA1210, AFG3L2, TANC2

Shown not to apply (1):
- MBL2 : no association, IAGP PMID:16494622

Identifier: DOID:0050117
Synonyms: communicable disease; communicable diseases; infection; infections; infectious disease; infectious diseases
Parent terms: is a disease
Child terms with annotated genes: parasitic infectious disease (297); Pelvic Infection (11); Intraabdominal Infections (47); Bacterial Infections and Mycoses (883); viral infectious disease (1936)
